Organism: Mus musculus
Source: miEAA, miRTarBase mature

microRNAs (1):
- mmu-miR-124-3p

microRNA set: S100a6
